GO term: 3'-5' DNA helicase activity
Species: Drosophila melanogaster
Database: Gene Ontology annotations
Description: Unwinding a DNA helix in the direction 5' to 3', driven by ATP hydrolysis.
Identifier: GO:0043138
Synonyms: 3' to 5' DNA helicase activity; ATP-dependent 3' to 5' DNA helicase activity; ATP-dependent 3'-5' DNA helicase activity
Parent terms: is a DNA helicase activity
Child terms with annotated genes: single-stranded 3'-5' DNA helicase activity (2)
Aspect: molecular function
Evidence codes: IBA biological aspect of ancestor; IDA direct assay; IEA electronic annotation; IMP mutant phenotype; ISS sequence or structural similarity; NAS non-traceable author statement; TAS traceable author statement

Genes annotated directly (15):
- Mcm5 (Minichromosome maintenance 5): contributes to, IDA PMID:16798881; IBA
- RecQ5 (RecQ5 helicase): enables, IEA; IBA
- Mcm7 (Minichromosome maintenance 7): contributes to, IDA PMID:16798881
- mus301 (mutagen-sensitive 301): enables, IEA; ISS
- Blm (Bloom syndrome helicase): enables, IDA PMID:17272294; IEA; ISS; IBA
- mle (maleless): enables, IBA
- Mcm2 (Minichromosome maintenance 2): contributes to, IDA PMID:16798881; IBA
- hay (haywire): enables, TAS PMID:1454518; IEA; ISS; IBA
- dpa (disc proliferation abnormal): contributes to, IDA PMID:16798881
- Mcm3 (Minichromosome maintenance 3): contributes to, IDA PMID:16798881 | enables, IDA PMID:16798881
- Fancm (Fanconi anemia group M helicase): enables, IMP PMID:27466228; IEA; ISS; IBA
- rec (recombination-defective): enables, IEA; ISS
- RecQ4 (RecQ4 helicase): enables, IDA PMID:19759018; IEA; IBA
- Mcm6 (Minichromosome maintenance 6): contributes to, IDA PMID:16798881
- obe (obelus): enables, IEA; ISS; IBA

Complexes and other annotated entities (2):
- Male specific lethal complex: enables, NAS PMID:25934013
- NuA4 histone acetyltransferase complex: enables, NAS PMID:32432549
